Organism: Homo sapiens
Source: Human Phenotype Ontology gene annotations
Further genes annotated only to more specific terms: 364

Genes with this phenotype in their diseases (29):
- CHRM3 (cholinergic receptor muscarinic 3): Prune belly syndrome (ORPHA:2970, very frequent)
- DLL3 (delta like canonical Notch ligand 3): Autosomal recessive spondylocostal dysostosis (ORPHA:2311, occasional)
- DYNC2LI1 (dynein cytoplasmic 2 light intermediate chain 1): Ellis-Van Creveld syndrome (ORPHA:289, frequent)
- EVC (EvC ciliary complex subunit 1): Ellis-Van Creveld syndrome (ORPHA:289, frequent)
- EVC2 (EvC ciliary complex subunit 2): Ellis-Van Creveld syndrome (ORPHA:289, frequent)
- FUZ (fuzzy planar cell polarity protein): Caudal regression syndrome (ORPHA:3027, frequent)
- GeneID:105259599: Silver-Russell Syndrome 1 (OMIM:180860)
- GLI1 (GLI family zinc finger 1): Ellis-Van Creveld syndrome (ORPHA:289, frequent)
- HES7 (hes family bHLH transcription factor 7): Autosomal recessive spondylocostal dysostosis (ORPHA:2311, occasional)
- HSPG2 (heparan sulfate proteoglycan 2): Schwartz-Jampel syndrome (ORPHA:800, occasional)
- IGF2 (insulin like growth factor 2): Silver-Russell Syndrome 1 (OMIM:180860)
- ISL1 (ISL LIM homeobox 1): Classic bladder exstrophy (ORPHA:93930, frequent)
- KRAS (KRas proto-oncogene, GTPase): Oculoectodermal syndrome (ORPHA:3339, frequent)
- LFNG (LFNG O-fucosylpeptide 3-beta-N-acetylglucosaminyltransferase): Autosomal recessive spondylocostal dysostosis (ORPHA:2311, occasional)
- MESP2 (mesoderm posterior bHLH transcription factor 2): Autosomal recessive spondylocostal dysostosis (ORPHA:2311, occasional)
- MKS1 (MKS transition zone complex subunit 1): Meckel syndrome, type 1 (OMIM:249000)
- NECTIN1 (nectin cell adhesion molecule 1): Cleft lip/palate-ectodermal dysplasia syndrome (ORPHA:3253, occasional)
- PPP2R3C (protein phosphatase 2 regulatory subunit B''gamma): XY type gonadal dysgenesis-associated anomalies syndrome (ORPHA:1770, very frequent)
- PRKACA (protein kinase cAMP-activated catalytic subunit alpha): Ellis-Van Creveld syndrome (ORPHA:289, frequent)
- PRKACB (protein kinase cAMP-activated catalytic subunit beta): Ellis-Van Creveld syndrome (ORPHA:289, frequent)
- RAI1 (retinoic acid induced 1): Smith-Magenis syndrome (ORPHA:819, occasional)
- RECQL4 (RecQ like helicase 4): Baller-Gerold syndrome (ORPHA:1225, occasional)
- RIPPLY2 (ripply transcriptional repressor 2): Autosomal recessive spondylocostal dysostosis (ORPHA:2311, occasional)
- SETBP1 (SET binding protein 1): Schinzel-Giedion syndrome (ORPHA:798, very rare)
- STK11 (serine/threonine kinase 11): Peutz-Jeghers syndrome (OMIM:175200); Peutz-Jeghers syndrome (ORPHA:2869, occasional)
- TBX6 (T-box transcription factor 6): Autosomal recessive spondylocostal dysostosis (ORPHA:2311, occasional)
- TP63 (tumor protein p63): Classic bladder exstrophy (ORPHA:93930, frequent)
- UMPS (uridine monophosphate synthetase): Hereditary orotic aciduria (ORPHA:30, frequent)
- VANGL1 (VANGL planar cell polarity protein 1): Caudal regression syndrome (ORPHA:3027, frequent)

Phenotype: Abnormality of the ureter
An abnormality of the ureter. The ureter is the duct by which urine passes from the kidney to the bladder.
Identifier: HP:0000069
Synonyms: Abnormality of the ureters; Ureter issue; Ureteral anomalies
Parent terms: is a Abnormality of the upper urinary tract
Child terms with annotated genes: Abnormal ureter morphology (164); Abnormal ureter physiology (257)
